# Metabolism: mitochondria: ubiquinone

Organism: Caenorhabditis elegans
Source: WormCat

Genes (10):
- clk-1 (NADPH-dependent 3-demethoxyubiquinone 3-hydroxylase, mitochondrial)
- coq-1 (All trans-polyprenyl-diphosphate synthase PDSS1)
- coq-2 (4-hydroxybenzoate polyprenyltransferase, mitochondrial)
- coq-3 (Ubiquinone biosynthesis O-methyltransferase, mitochondrial)
- coq-4 (Ubiquinone biosynthesis protein coq-4, mitochondrial)
- coq-5 (2-methoxy-6-polyprenyl-1,4-benzoquinol methylase, mitochondrial)
- coq-6 (Ubiquinone biosynthesis monooxygenase COQ6, mitochondrial)
- coq-8 (Atypical kinase coq-8, mitochondrial)
- R144.13 (Coenzyme Q-binding protein COQ10 START domain-containing protein)
- R144.3 (C2H2-type domain-containing protein)
